AGAP6 (Homo sapiens): relations recorded in curated interaction databases

AGAP6 interacts with PRKD2 (BioGRID) [PMID 30652415].